Triticum turgidum subsp. durum: curated Gene Ontology annotations
Source: UniProt-GOA
Evidence codes: EXP inferred from experiment; IDA direct assay

protein folding chaperone (molecular function, GO:0044183)
- A0A0M4HM24 (LEA3): enables, IDA PMID:30842512

zinc ion binding (molecular function, GO:0008270)
- ASR1 (Abcissic acid stress ripening): enables, IDA (has input ChEBI:35176) PMID:29138428; enables, EXP (has input ChEBI:35176) PMID:29138428

zinc ion sequestering activity (molecular function, GO:0140486)
- ASR1: enables, IDA PMID:29138428; enables, EXP PMID:29138428
